Nad(p)h oxidoreductases, oxygen as acceptor (OXRNADHO)
Drosophila melanogaster, FlyBase gene groups

Identifier: FBgg0001001
Parent terms: subgroup of Nad(p)h oxidoreductases (OXRNADH)

Members (4):
- AIF (Apoptosis inducing factor)
- Duox (Dual oxidase)
- Nox (NADPH oxidase)
- Pyroxd1 (Pyridine nucleotide-disulfide oxidoreductase domain 1)
